Organism: Homo sapiens
Source: Harmonizome dataset GO Biological Process Annotations 2025
Set type: biological process
Association: gene-biological process associations from curated gene annotations
Measurement: association by literature curation

Genes (111):
MRM3, RRP7A, NOP58, METTL5, PELP1, NOP56, NOL11, EBNA1BP2, WDR74, RCL1, RRP15, REXO5, RPS7, RPL5, DDX47, DDX27, UTP20, EXOSC5, RPL26, NOP14, RPS24, ERI1, NAT10, EIF6, RPS14,
XRN2, DIS3, LAS1L, RPL35A, DDX52, PIN4, DDX10, NOL6, MRM1, RPS27, TRMT112, SPPL2A, NOC4L, IMP4, TSR1, LYAR, EXOSC7, NOL9, EXOSC3, EXOSC9, MAK16, RIOK3, SRFBP1, EXOSC4, RPL7A,
DCAF13, WDR3, MPHOSPH6, MRM2, RPS15, PIH1D2, PRKDC, SNU13, MYG1, RPF1, REXO1, DDX54, TSR3, RRP9, RPL27, RIOK1, NOP2, NOB1, RPL11, MTREX, DDX49, RPS16, NOL7, RPS28, RRP36,
WDR36, RPL14, DKC1, BMS1, NOP53, UTP15, RPS25, RPS19, PIH1D1, ESF1, BYSL, WDR18, EXOSC10, MPHOSPH10, SART1, RPL7, MRTO4, NVL, NOL8, TFB1M, WDR55, SBDS, RIOK2, NSA2, SDE2,
PES1, RPS6, UTP4, EXOSC2, LSM6, NOLC1, FBL, RPS17, NLRP2B, EMG1, C1D

Set: rRNA processing
Any process involved in the conversion of a primary ribosomal RNA (rRNA) transcript into one or more mature rRNA molecules. (Gene Ontology, GO_0006364)
Link: http://amigo.geneontology.org/amigo/term/GO:0006364
